Phenotype: chemical compound excretion: increased (hydrogen sulfide)
Species: Saccharomyces cerevisiae S288C
Database: Saccharomyces Genome Database phenotype annotations
Parent terms: is a chemical compound excretion: increased

Genes whose perturbation gives this phenotype (11):
- CGR1 (Cgr1p): null, classical genetics PMID:18192430
- DEF1 (DNA damage-responsive RNA polymerase-degradation factor DEF1): overexpression, classical genetics PMID:21601516
- UBP6 (ubiquitin-specific protease UBP6): null, classical genetics PMID:21601516
- PEP12 (SNAP receptor PEP12): null, classical genetics PMID:21601516
- HOM2 (aspartate-semialdehyde dehydrogenase): null, classical genetics PMID:18192430
- GOS1 (Gos1p): null, classical genetics PMID:18192430
- HOM6 (homoserine dehydrogenase): null, classical genetics PMID:18192430
- CYS4 (cystathionine beta-synthase CYS4): null, classical genetics PMID:18192430
- MET17 (bifunctional cysteine synthase/O-acetylhomoserine aminocarboxypropyltransferase MET17): null, classical genetics PMID:18192430; null, classical genetics PMID:31912517
- TPO2 (spermine transporter): null, classical genetics PMID:18192430
- FCY22 (purine-cytosine permease): null, classical genetics PMID:18192430
